EPB42 (Homo sapiens): relations recorded in curated interaction databases

EPB42 interacts with ANK1 (HPRD) [PMID 2968981]; ANK2 (BioGRID) [PMID 2968981]; AQP1 (IntAct) [PMID 23219802]; ATP2B4 (IntAct) [PMID 23219802]; BLOC1S4 (HPRD) [PMID 12576321]; CD47 (HPRD) [PMID 12176912]; DMTN (HPRD) [PMID 8608138]; EPB41 (HPRD) [PMID 2968981]; FLOT1 (IntAct) [PMID 23219802]; FLOT2 (IntAct) [PMID 23219802]; HSPA8 (IntAct/BioGRID) [PMID 28514442, 33961781]; ICAM4 (IntAct) [PMID 23219802]; KEL (IntAct) [PMID 23219802]; KLK6 (IntAct) [PMID 32814053]; KRAS (BioGRID/HPRD) [PMID 3276554]; LARP7 (BioGRID) [PMID 29845934]; MAPK14 (IntAct/BioGRID) [PMID 18230642, 18624398]; SLC14A1 (IntAct) [PMID 23219802]; SLC29A1 (IntAct) [PMID 23219802]; SLC2A1 (IntAct) [PMID 23219802]; SLC40A1 (IntAct) [PMID 23219802]; SLC4A1 (IntAct/BioGRID) [PMID 7626035, 23219802]; SLC4A2 (HPRD) [PMID 2968981]; SLC4A7 (IntAct/BioGRID) [PMID 28514442, 33961781]; SNX6 (IntAct/BioGRID) [PMID 28514442, 33961781].
EPB42 interacts with SPINK7 (BIND/IntAct/BioGRID/HPRD) [PMID 12646258, 12970870]; SPTAN1 (BioGRID/HPRD) [PMID 12049649]; STOM (IntAct) [PMID 23219802]; STX12 (HPRD) [PMID 11936273]; ZNF16 (IntAct) [PMID 21874239].